Organism: Homo sapiens
Source: Harmonizome dataset HPO Gene-Disease Associations
Set type: phenotype
Association: gene-phenotype associations by mapping disease genes to disease phenotypes
Measurement: association by data aggregation

Genes (20):
B3GAT3, BUB1B, CASK, CHAT, DHCR7, KANSL1, KIF7, MED12, MGAT2, NDN, NRAS, NSDHL, PDHB, POMGNT1, RAI1, SERPINH1, SHANK3, SLC12A6, SNRPN, TRIM2

Set: generalized hypotonia
Generalized muscular hypotonia (abnormally low muscle tone). (Human Phenotype Ontology, HP_0001290)
Link: http://compbio.charite.de/hpoweb/showterm?id=HP:0001290
